Disease: autoimmune thrombocytopenic purpura
Species: Xenopus tropicalis
Database: Alliance of Genome Resources disease annotations
Description: A primary thrombocytopenia that involves relatively few platelets in blood as a result of autoantibodies.
Identifier: DOID:8924
Synonyms: AITP; Autoimmune Thrombocytopenia; autoimmune thrombocytopenias; autoimmune thrombocytopenic purpuras; idiopathic thrombocytopenic purpura; Idiopathic Thrombocytopenic Purpuras
Parent terms: is a primary thrombocytopenia; is a Thrombocytopenic Purpura
Evidence codes: IEA electronic annotation

Associated genes (22):
- LOC100494132 (Fc receptor-like protein 6): implicated via orthology, IEA based on FCGR2B (Hsa); IEA based on FCGR2A (Hsa), FCGR2B (Hsa); IEA based on FCGR2A (Hsa) | marker via orthology, IEA based on FCGR2A (Hsa)
- fcgr1 (Fc receptor, IgG, high affinity I): implicated via orthology, IEA based on FCGR2A (Hsa); IEA based on FCGR2A (Hsa), FCGR2B (Hsa); IEA based on FCGR2B (Hsa) | marker via orthology, IEA based on FCGR2A (Hsa)
- LOC100494460 (Fc receptor-like protein 2): implicated via orthology, IEA based on FCGR2A (Hsa), FCGR2B (Hsa); IEA based on FCGR2A (Hsa); IEA based on FCGR2B (Hsa) | marker via orthology, IEA based on FCGR2A (Hsa)
- itgb3 (integrin subunit beta 3): implicated via orthology, IEA based on ITGB3 (Hsa)
- tgfb1 (transforming growth factor beta 1): marker via orthology, IEA based on TGFB1 (Hsa)
- plat (plasminogen activator, tissue): marker via orthology, IEA based on PLAT (Hsa)
- alb (albumin): marker via orthology, IEA based on ALB (Hsa)
- dnmt3a (DNA (cytosine-5-)-methyltransferase 3 alpha): marker via orthology, IEA based on DNMT3A (Hsa)
- fcrla (high affinity immunoglobulin gamma Fc receptor I): implicated via orthology, IEA based on FCGR2A (Hsa); IEA based on FCGR2B (Hsa); IEA based on FCGR2A (Hsa), FCGR2B (Hsa) | marker via orthology, IEA based on FCGR2A (Hsa)
- mhc2-dab (major histocompatibility complex, class II, DA beta): implicated via orthology, IEA based on HLA-DQB1 (Hsa), HLA-DRB1 (Hsa)
- il18 (interleukin 18 gene 1): marker via orthology, IEA based on IL18 (Hsa)
- fas (Fas cell surface death receptor): marker via orthology, IEA based on FAS (Hsa)
- XB5960289 (provisional ortholog of Fc receptor like 4): implicated via orthology, IEA based on FCGR2A (Hsa); IEA based on FCGR2A (Hsa), FCGR2B (Hsa); IEA based on FCGR2B (Hsa) | marker via orthology, IEA based on FCGR2A (Hsa)
- cd40lg (CD40 ligand (TNF superfamily, member 5, hyper-IgM syndrome)): implicated via orthology, IEA based on CD40LG (Hsa)
- ptpn22 (protein tyrosine phosphatase non-receptor type 22): implicated via orthology, IEA based on PTPN22 (Hsa)
- cd86 (T-lymphocyte activation antigen CD86): marker via orthology, IEA based on CD86 (Hsa)
- LOC116406858 (high affinity immunoglobulin gamma Fc receptor I-like): implicated via orthology, IEA based on FCGR2A (Hsa), FCGR3A (Hsa); IEA based on FCGR2B (Hsa); IEA based on FCGR2A (Hsa), FCGR2B (Hsa), FCGR3A (Hsa) | marker via orthology, IEA based on FCGR2A (Hsa)
- LOC116406860 (Fc receptor-like protein 3): implicated via orthology, IEA based on FCGR2A (Hsa), FCGR3A (Hsa); IEA based on FCGR2B (Hsa); IEA based on FCGR2A (Hsa), FCGR2B (Hsa), FCGR3A (Hsa) | marker via orthology, IEA based on FCGR2A (Hsa)
- il10 (interleukin 10): implicated via orthology, IEA based on IL10 (Hsa)
- cd40 (CD40 molecule, TNF receptor superfamily member 5): marker via orthology, IEA based on CD40 (Hsa)
- LOC100496716 (interleukin-18): marker via orthology, IEA based on IL18 (Hsa)
- fcrlb (Fc receptor like B): implicated via orthology, IEA based on FCGR2A (Hsa), FCGR2B (Hsa); IEA based on FCGR2B (Hsa); IEA based on FCGR2A (Hsa) | marker via orthology, IEA based on FCGR2A (Hsa)
